translation initiation factor binding
Homo sapiens, miEAA, miRPathDB GO Molecular function mature

microRNAs (10):
- hsa-miR-1257
- hsa-miR-125a-5p
- hsa-miR-125b-5p
- hsa-miR-16-5p
- hsa-miR-26a-5p
- hsa-miR-3191-5p
- hsa-miR-548a-3p
- hsa-miR-548ar-3p
- hsa-miR-548e-3p
- hsa-miR-7844-5p
